Organism: Drosophila melanogaster
Source: FlyBase gene groups

Members (2):
- Suv3 (Suv3 helicase)
- rin (rasputin)

Gene group: Unclassified rna helicases (RNAHEL-U)
Identifier: FBgg0001594
Parent terms: subgroup of Rna helicases (RNAHEL)
